Organism: Homo sapiens
Source: miEAA, miRBase Seed family mature

microRNAs (1):
hsa-miR-3200-3p

microRNA set: ACCUUGC
